Organism: Mus musculus
Source: Mouse Genome Informatics, Mammalian Phenotype annotations of single-gene genotypes

Genes whose perturbation gives this phenotype (41):
- Sox10 (SRY (sex determining region Y)-box 10): Sox10<Dom>/Sox10<Dom> PMID:11156606
- Apaf1 (apoptotic peptidase activating factor 1): Apaf1<fog>/Apaf1<tm1Mak> PMID:18256270; Apaf1<fog>/Apaf1<Gt(IRESBetageo)XIX18Pgr> PMID:18256270
- Mdga2 (MAM domain containing glycosylphosphatidylinositol anchor 2): Mdga2<Tg(Prnp-PFN1*G118V)838Kiaei>/Mdga2<+> PMID:28040732
- Cntf (ciliary neurotrophic factor): Cntf<tm1Mpin>/Cntf<tm1Mpin> PMID:8361533
- Tardbp (TAR DNA binding protein): Tardbp<tm3.1Ckjs>/Tardbp<+> PMID:31964415; Tardbp<tm2.1Neas>/Tardbp<tm2.1Neas> PMID:30625319
- Zfyve26 (zinc finger, FYVE domain containing 26): Zfyve26<tm1.1Cahb>/Zfyve26<tm1.1Cahb> PMID:24367272
- Htra2 (HtrA serine peptidase 2): Htra2<mnd2>/Htra2<mnd2> PMID:12009762
- Eef1a2 (eukaryotic translation elongation factor 1 alpha 2): Eef1a2<wst>/Eef1a2<wst> PMID:15835265
- awg (abnormal wobbly gait): awg<Tg(GBts1env)832Pkw>/awg<Tg(GBts1env)832Pkw>
- Erbb3 (erb-b2 receptor tyrosine kinase 3): Erbb3<tm1Cbm>/Erbb3<tm1Cbm> PMID:9338783; Erbb3<tm2Cbm>/Erbb3<tm2Cbm> PMID:9338783
- Cln8 (CLN8 transmembrane ER and ERGIC protein): Cln8<mnd>/Cln8<mnd> PMID:3783318
- Col25a1 (collagen, type XXV, alpha 1): Col25a1<tm1.1Tiwa>/Col25a1<tm1.1Tiwa> PMID:24453327
- Ltn1 (listerin E3 ubiquitin protein ligase 1): Ltn1<lister>/Ltn1<lister> PMID:19196968
- Ctf1 (cardiotrophin 1): Ctf1<tm1Msd>/Ctf1<tm1Msd> PMID:11160399
- Bcl2 (B cell leukemia/lymphoma 2): Bcl2<tm1Mpin>/Bcl2<tm1Mpin> PMID:8755480
- Vcp (valosin containing protein): Vcp<tm1Itl>/Vcp<tm1Itl> PMID:23029473
- nur18: nur18/nur18 PMID:12955145
- Vps54 (VPS54 GARP complex subunit): Vps54<wr>/Vps54<wr> PMID:5709840; Vps54<wr>/Vps54<wr> PMID:20643756
- Zfp106 (zinc finger protein 106): Zfp106<tm1a(KOMP)Wtsi>/Zfp106<tm1a(KOMP)Wtsi> PMID:26604141
- Sacs (sacsin): Sacs<tm2Bebr>/Sacs<tm2Bebr> PMID:25260547
- Ar (androgen receptor): Ar<tm4(AR)Dmr>/Y PMID:16981011
- Tbce (tubulin-specific chaperone E): Tbce<pmn>/Tbce<pmn> PMID:1641039
- Sox2 (SRY (sex determining region Y)-box 2): Sox2<tm2Skn>/Sox2<tm3Skn> PMID:15240551
- Clp1 (CLP1, cleavage and polyadenylation factor I subunit): Clp1<tm1.1Pngr>/Clp1<tm1.1Pngr> PMID:23474986; Clp1<em1Slac>/Clp1<em2Slac> PMID:34548404
- Pcdha9 (protocadherin alpha 9): Pcdha9<em1Zhxu>/Pcdha9<em1Zhxu> PMID:38467605
- Dync1h1 (dynein cytoplasmic 1 heavy chain 1): Dync1h1<Cra1>/Dync1h1<+> PMID:12730604; Dync1h1<Loa>/Dync1h1<+> PMID:12730604
- Fus (fused in sarcoma): Fus<tm1.1Emcf>/Fus<+> PMID:29053787
- Atp8a2 (ATPase, aminophospholipid transporter-like, class I, type 8A, member 2): Atp8a2<wl-vmd>/Atp8a2<wl-vmd> PMID:1634998
- Gdap1 (ganglioside-induced differentiation-associated-protein 1): Gdap1<tm1.2Geno>/Gdap1<tm1.2Geno> PMID:25860513
- Atcay (ATCAY kinesin light chain interacting caytaxin): Atcay<ji>/Atcay<ji>
- Setx (senataxin): Setx<tm1.1Als>/Setx<+> PMID:29725819
- Vegfa (vascular endothelial growth factor A): Vegfa<tm2Pec>/Vegfa<tm2Pec> PMID:11381259
- Sod1 (superoxide dismutase 1, soluble): Sod1<m1H>/Sod1<m1H> PMID:25468678
- Gphn (gephyrin): Gphn<tm1Jrs>/Gphn<tm1Jrs> PMID:15689563
- Spg11 (SPG11, spatacsin vesicle trafficking associated): Spg11<Gt(EUCE0085f05)Hmgu>/Spg11<Gt(EUCE0085f05)Hmgu> PMID:26284655
- Ighmbp2 (immunoglobulin mu DNA binding protein 2): Ighmbp2<nmd-2J>/Ighmbp2<nmd-2J> PMID:15069027; Ighmbp2<em1Cll>/Ighmbp2<em1Cll> PMID:34726235
- Mapt (microtubule-associated protein tau): Mapt<tm2.1(FUS)Neas>/Mapt<+> PMID:26842965; Mapt<tm3.1(FUS)Neas>/Mapt<+> PMID:26842965
- Gigyf2 (GRB10 interacting GYF protein 2): Gigyf2<Gt(XH076)Byg>/Gigyf2<+> PMID:19744960
- Scyl1 (SCY1-like 1 (S. cerevisiae)): Scyl1<mdf>/Scyl1<mdf> PMID:7595654; Scyl1<tm1.1Spel>/Scyl1<tm1.1Spel> PMID:23175812; Scyl1<tm1.1Spel>/Scyl1<tm1.1Spel> PMID:29437892
- Uchl1 (ubiquitin carboxy-terminal hydrolase L1): Uchl1<gad>/Uchl1<gad> PMID:8474599; Uchl1<tm1Dgen>/Uchl1<tm1Dgen> PMID:20080621
- Dctn1 (dynactin 1): Dctn1<tm1Cai>/Dctn1<+> PMID:18094236

Phenotype: motor neuron degeneration
retrogressive impairment of function or destruction of the cells that innervate an effector (muscle or glandular) tissue and are responsible for transmission of motor impulses
Identifier: MP:0000938
Synonyms: motoneuron degeneration
Parent terms: is a abnormal motor neuron morphology; is a neuron degeneration
